Gene list: Lactate dehydrogenase deficiency
Species: Homo sapiens
Database: Enrichr library Rare Diseases GeneRIF ARCHS4 Predictions
Set type: genes associated with a disease
Resource: https://www.ncbi.nlm.nih.gov/gene/about-generif

Genes (200):
MRPL24, NDUFV1, PSMA7, IMMT, CMBL, PSMD3, YIF1A, HPR, APOC1, ALDOA, PTPA, LRRC59, COX5A, ECH1, MRPL38, CERS2, TRIP10, ACY1, PHB1, STBD1, DDX54, SLC39A1, NAXE, AHCY, ENO1,
STUB1, SHISA4, HSD17B10, COX4I1, TNNC1, COQ8A, PCYT2, ATP5F1B, GSTO1, MRPL28, MDH2, SLC25A3, PTGES2, PGAM1, POLD2, SLC4A2, BCAP31, VDAC1, PCBD1, GPX4, GRHPR, BOK, NDUFS8, ASL, PSMD2,
POLR2E, PC, CCT3, KIF1C, MAF1, NOC2L, HADHB, ACSS2, UQCRH, PEBP1, BCKDK, PSMD8, ACAT1, MRPS34, GHITM, RILP, FABP3, SHMT1, PGD, PGM1, CDK16, TUBG1, ABCD1, NME1, GOT2,
PSMC3, AP1S1, PSMB7, KLHDC3, DDT, DVL1, GPAA1, DCXR, CRAT, CLUH, SDHA, ESRRA, OGDH, AGPAT2, DLAT, CLPTM1, RP11-343C2.11, AP2M1, USP5, VDAC2, ECHS1, TK1, GPS1, ADISSP, LRRC20,
MRPS15, SLC25A10, SLC2A4RG, LDHD, LONP1, PRKACA, LSM4, TUFM, UQCRFS1, AFG3L2, MB, SPR, ALDH4A1, PRDX1, NDUFAB1, RAB1B, NDUFB9, EEF1A2, GYS1, MDH1, TRIM54, MACROD1, CHCHD10, CS, NECAB3,
MRPL41, BSG, PACSIN3, GRINA, PPIA, SNTA1, HJV, CCT7, STIP1, PRMT1, GOT1, NAA10, CPTP, ETFA, ATP5MC1, MFN2, MTCH2, SNRPB, GPI, CDC37, SDHB, TCAP, FAM50A, CKMT2, SGTA,
ALAS1, PHYH, C1QBP, DHCR7, NME2, MRPL37, GAPDH, PA2G4, SLC25A11, TRAP1, CCDC124, CCT6A, PRDX4, PPIF, SLC27A4, PRELID1, ADRM1, ARF1, TPD52L2, PFKFB1, CCT5, EIF6, NDUFA8, SLC25A1, PRDX6,
HIBADH, FITM1, LTAP1, RAD23A, FH, UQCRC1, ISOC2, APEH, AKT1S1, RPL8, CYC1, AURKAIP1, MLF2, STOML2, UQCRC2, MRPL12, AIFM1, POR, COQ9, GAMT, COX8A, PERM1, SLC25A4, ACO2, OSGIN1
